vascular wound healing
Macaca mulatta, Gene Ontology annotations

Blood vessel formation when new vessels emerge from the proliferation of pre-existing blood vessels and contribute to the series of events that restore integrity to damaged vasculature.

Identifier: GO:0061042
Parent terms: is a angiogenesis involved in wound healing
Aspect: biological process
Evidence codes: IEA electronic annotation

Genes annotated directly: involved in, IEA (8):
GATA2, VEGFA, NPR2, KDR, MCAM, CD34, HPSE, NDNF
